ZNF706 (zinc finger protein 706)
Homo sapiens, ChEA3 tissue library, liver

Content: genes co-expressed with the factor in samples of this tissue

Co-expressed genes (300):
TXNDC17, POLR3K, TMEM179B, APOO, MRPL13, MGST3, HIGD2A, ATP5MJ, COX5A, CCDC74BP1, PSENEN, DYNLT1, SRP14, CALML4, DPY30, NACA4P, METTL26, CIB1, ATP5MC3, CD58, SNAPIN, TSPAN8, SUMO2, RNF7, SELENOW,
MRPL48, APRT, METTL5, ATP5PO, TECR, MIEN1, ERLN, TMEM147, MPV17, EMC4, KRT10, CALM2, RPS6P25, RPL26L1, PLGRKT, RP11-435I10.4, ORMDL2, TSPO, ATP5F1EP2, NUDT16L1, LA16C-3G11.7, AKR7A2, RPS27L, COA8, AC018738.2,
TOMM5, ELOB, BUD31, RPL24P2, TIMM23, CACYBPP2, SFR1, VPS29, PPA2, ISCA2, NDUFA12, MRPL16, RP11-234B24.6, CKLF, CTC-260F20.3, AC069542.1, RP11-339B9.1, EEF1B2P4, AP2S1, BIK, TECRP1, NDUFB4, TMEM160, TRMT112, RP11-692N5.2,
ANAPC11, OXLD1, MICOS10, TFF1, UBBP4, ZNF524, CCDC107, GAPDHP1, CTD-2021K4.1, BLOC1S1, MRPL14, MTX2, AGR2, NDUFC1, TRAPPC4, MRPL22, AL353898.1, MED10, MRPL43, UQCR11, CYSTM1, NME3, COX6B1, TSG101, DHRS7B,
ELOF1, ZDHHC12, GDF9, MANBAL, NACA3P, PHPT1, MRPL21, MYL12B, GAPDHP72, EMC6, MTCO1P14, GAPDHP38, EIF4A1P4, DMAC1, CLTB, AC011933.2, MRPS21, MTFMT, ABITRAM, PSMD10, UQCRFS1, UQCRFS1P1, ACTBP2, UQCC3, MLST8,
C19orf33, CTB-102L5.4, RP11-420H19.3, DAD1, ACTG1P1, NT5C, CMB9-22P13.1, MRPS7, SHC1P2, PYCARD, NDUFS3, GTF2H5, ACTBP11, PPIAP33, ATRAID, AL354828.1, RP11-681N23.1, UBA52P6, JPT1, CHMP4C, COPS5, CHMP2A, CTC-512J14.7, PDZD11, NOSIP,
WDR83OS, NDUFB3, ACTG1P19, ATP5MG, RPS6P20, GUK1, FBXO6, RP11-288E14.2, GLRX2, NCBP2AS2, ACTBP9, SNRPE, PRELID1P1, BANF1P3, NDUFA13, MRPS14, SRP9, GMDS, AL928654.7, DEGS2, MGC2752, TXN2, SAP18, TRIM7, ZNF90P3,
MCTS1, NDUFS4, ERN2, S100A10, JAGN1, RBIS, BCL2L15, POLR2G, ENDOV, SNRPG, NUDT14, ZG16B, EFNA4, ETHE1, NDUFA7, POP4, POLR2K, SMAGP, ATP6V1F, METTL23, PPIC, EEF1GP1, ATP5F1B, PRELID1, MICOS13,
LAMTOR4, POP7, AC073264.10, EIF3K, SPCS2P4, PDCD5, ZDHHC24, COX5B, CIMIP2A, NAXE, PRDX3, UQCR10, TNFRSF11A, SMIM29, TSLIG3C, IDH3B, GAPDHP21, LSM4, ENY2, SLC35A1, RNASEK, TESC, P2RX5-TAX1BP3, NPM1P6, RP11-566K19.12,
PTRHD1, BAIAP2L2, AP5S1, NDUFA3, HDAC8, MRPS34, PHLDA2, TIMM13, CHCHD2, LAMTOR5, TMEM134, ATP6V0B, GABARAPL2, RASSF7, NDUFA1, ZNG1B, CTD-2073O6.1, ATP5IF1, GAPDHP65, NME7, RP11-372E1.1, SLC61A1, SCO2, S100A11, C14orf39,
PSMD8, PSMG3, ARPC3, JTB, CYC1, RP11-500M8.7, COX4I1, ARF5, FAM32A, RPL5P8, CINP, RPS3P6, RP11-122G18.7, LGALS4, MISP, TRAPPC5, MEA1, GAPDHP60, SNRNP27, ATP5MF, MAP1LC3B2, TMEM11, RPUSD3, ALG1, PSMA7,
ATP5F1D, SS18L2, GPR108, IDH3G, BAD, EIF4A1P10, AP1S3, ACTG1P12, PDCD6, ARPC1A, AC110926.4, BOLA1, CIAO2B, PIGF, HINT1, S100A16, SNRPC, SLC25A4, ANTKMT, NUDT2, SF3B6, RP11-408P14.1, GGPS1, MCAT, COX14
